# ZNF205 (zinc finger protein 205)

Organism: Homo sapiens
Source: ChEA3 tissue library, fibroblast
Content: genes co-expressed with the factor in samples of this tissue

Co-expressed genes (300):
ZNF787, FKBP8, SENP3, TAOK2, NELFB, STRN4, PKN1, SCRIB, GRK2, CENPB, U2AF2, TMEM259, FBXL19, STK11, RABL6, LONP1, LEMD2, BAG6, CTB-50L17.10, SART1, DAPK3, CSNK1G2, GIPC1, SCAF1, ARFGAP1,
CDC34, RNF40, FZR1, UPF1, SNRNP70, IRF2BP1, CAPN15, OGFR, EEF2, DGKZ, PPP1R9B, INTS1, BTBD2, DVL1, CEP131, USF2, MAZ, SMG5, REXO1, CACTIN, LSM14B, ZNF653, PSMD3, PES1, NEURL4,
CLUH, SBF1, AP2A1, USP5, SGTA, TRAF7, TMEM250, INO80E, SCYL1, ANAPC2, LLGL1, SLC4A2, MIB2, SH3GLB2, GNB2, EVI5L, PRKCSH, MTA1, ZFTRAF1, ATAD3A, ZNF316, SLC2A4RG, ATXN7L3, MAP2K2, PPP6R1,
RBM42, AXIN1, SUPT5H, SCAP, MOGS, KCTD17, LRFN4, APH1A, PTPA, PFKL, UBTF, ZBTB7B, FSCN1, AKT1, RPS6KA4, NUMA1, DGCR2, TELO2, GNA11, SYMPK, HGS, ZNF512B, ZNF777, EDC4, ZNF598,
XAB2, PPP6R2, CMTR1, KLF16, SF3A2, DCAF15, CDC37, PNPLA6, MTA2, KLC2, ABHD17A, PPP1R12C, EXOC7, ERF, CEP170B, H1-10, GDI1, AP1S1, SPINDOC, CCAR2, DNAJB2, TRIR, TLE5, PPP5C, CTBP1,
TSC22D4, CTDP1, CCDC106, ZNF646, ZNF865, RAB35, CIC, CALM3, CLPTM1, TBC1D10B, GAK, KIFC2, MBD3, GNL1, BAHD1, UBXN6, TBKBP1, HOMER3, PHRF1, DNAJC5, ISOC2, LMNB2, EIF4H, TMEM240, BAX,
NACC1, PRRC2A, PWWP2B, ZBTB12, TRIM28, ZNF282, BCAR1, NOC2L, DDX23, ADD1, AP3D1, SLC39A7, UBALD1, NSMF, MLLT1, GTF2F1, CLCN7, GPSM1, GTF3C1, MAP7D1, STX5, VPS51, HIRA, NFKBIL1, USP19,
WRNIP1, RUSF1, MED24, CORO1B, USP20, REPIN1, CARM1, FLNA, KDM5C, VARS1, EIF4G1, INPPL1, DHX37, UBA1, YKT6, ZBTB22, TMUB1, RAB11FIP3, PIP4K2B, ZC3H7B, PLCG1, PTOV1, CLASRP, STUB1, LRRC45,
PLCB3, ADAM15, ARHGDIA, CPSF1, LMF2, GLYR1, CD2BP2, RING1, FLII, STARD3, ARHGEF1, TAB1, ZNF358, PGAP6, MINK1, ESRRA, CASKIN2, THOP1, ORMDL3, GTPBP6, DHX38, ARHGAP39, ARAP1, GMEB2, SND1,
PPP1R16A, TRABD, SLC66A2, ANXA6, FXR2, PRPF19, TP53I13, DNM2, RPTOR, PTMS, FBXW5, SLC38A10, IRAK1, TNK2, EIF3G, KHSRP, MFN2, DDB1, MAPK8IP1, EHBP1L1, CIZ1, DRAP1, FAAP100, NUCB1, DBN1,
CDK16, FBRS, PEX5, MZT2B, HNRNPUL2-BSCL2, AKAP8L, PKM, HNRNPUL1, CLSTN1, CPTP, GRINA, SDF4, GCN1, TYK2, SYDE1, RFNG, GNAI2, HNRNPL, SRRT, PITPNM1, DLG4, GTF2H4, RIC8A, GSK3A, CDC42BPB,
AP2A2, TRIP6, RANGAP1, KLHDC3, GANAB, LRP3, POLRMT, ZDHHC8, HDLBP, GFER, PI4KA, LZTS2, RHOT2, BLTP2, MTCH1, ADRM1, RAB5C, RNF31, TPRN, ARHGEF18, RAVER1, YBX1, NIBAN2, PTBP1, NDOR1
